Gene set: CHD7_K562_hg19_1
Species: Homo sapiens
Database: Harmonizome dataset ENCODE Transcription Factor Binding Site Profiles
Set type: transcription factor binding site profile
Association: gene-transcription factor binding site profile associations by binding of transcription factor near transcription start site of gene in cell line
Measurement: transcription factor DNA-binding by ChIP-seq

Genes (2163):
DTWD1, EDC3, ALDH6A1, AAK1, CAMSAP1, ABTB2, AP2S1, AMN1, TMEM121B, CCDC43, ECM2, HDAC10, AKIRIN2, AGO4, ATL1, GPR151, MTNAP1, FCF1, AMFR, CCDC97, CDCA8, SELENOH, ARMC10, CYB5R4, DBF4B,
ANKRD13C, CDC34, DGKI, ADGRG5, COPS6, DEDD2, ANKRD42, CEP78, BCAP29, TSLIG3B, CDIPT, DDN, ARRDC1-AS1, FLJ45079, FSCN3, GADD45A, COQ8B, SMIM29, BBS12, CHAF1A, DNAJB9, CPA1, ARPP19, AP3B2, B3GNT1,
ADAMTSL5, AAAS, HIGD2A, FXYD6, BTF3, ABTB3, CEP44, CISD3, CBX3P2, ADAMTS3, DHDDS, CD164, GMEB2, CTDSP1, BRMS1, BUB1, APPL1, AURKB, BPNT1, CENPS, DENND6A, AFMID, DHPS, GSTO1, CCNL1,
DUSP11, HDAC2, GCC2, AK2, DSCR8, CCDC90B, GLRX, GOLGA7, BCL7B, EBF2, ADCY10, C6orf62, DNM2, FKBP15, CSTF2T, ATIC, ARCN1, AGO1, AATF, GYS1, CACUL1, BLOC1S6, FOXA1, GTF2E1, C1orf53,
C1orf50, DIABLO, CCDC88A, DCP1A, ANKH, GRB2, ARF6, EXOSC10, DERL2, ANKRD24, AIMP1, AVPI1, CLDN6, GPBP1L1, GBX1, DEPDC1B, HACD2, BAGE4, AGBL5, DCAF7, ATG5, CCDC180, CYBRD1, DAGLB, MIX23,
CHMP4C, EPS15, DNM1L, CNOT6L, ELK4, FEM1A, ATP6V1H, ABCG4, FBXL19, CYRIB, ACTMAP, ARPC5, AP3S2, BROX, FUCA1, ANKRD34A, AIRIM, DPYSL5, COX20, DDX46, DSCR4, DNASE1L2, ECI2, COQ10A, CBR1,
GOLGB1, CRABP2, BCAT2, BTBD10, HELB, MINDY2, C4orf33, FES, C19orf25, DDX31, BCL2L12, CUEDC2, BCL10, BSN, FRAT2, DRC8, BSND, FAM8A1, DND1, ATF1, ANGEL2, GPBAR1, EOGT, GDPD1, CLK2,
CLEC5A, FAM13A, GXYLT2, FRMD7, GOPC, FBXO22, COL2A1, CDC42EP1, ASAP3, AKR1B15, ACOT13, FKTN, EBPL, CEP290, BCDIN3D, DCAF12, GALM, ODR4, ETV5, GPCPD1, HDAC6, CYB5D2, HAPSTR1, CFAP221, GLE1,
DNAJB1, EXOSC9, HELQ, ADAM11, DDX27, ESRRA, CIMIP5, CUL3, FIBP, CCDC136, CYTH1, BBOF1, BAGE2, CRACR2B, ODAD3, AOPEP, AAR2, TRMO, EDN2, CABCOCO1, CD151, BPIFB6, DUS4L, AGL, GSTM4,
CHST5, ASNSD1, CRBN, C11orf71, DDX55, CAB39L, GIT2, CATSPERD, ALKBH7, APIP, DNAAF8, CYTIP, HERPUD1, CDK13, COQ4, FOXL2, EXTL2, FGF2, F10, C11orf65, RAMAC, CD2BP2, HEMK1, ARFGEF1, CITED4,
CXCL8, CPA2, CLNS1A, BCAS3, FLNC, BAGE3, DESI2, CFAP298, CFAP20, MTRFR, EXOSC7, C1QL4, ATG3, BTBD9, CEP250, DNASE2, BUD13, ATF2, B3GALNT2, EXD2, CDPF1, ANKZF1, FAF2, COQ2, CTSL,
AP1AR, DHX15, CEP120, FITM2, HCG11, CMPK1, ARID5A, ARHGAP17, CCNH, DCP2, BMP6, ACTN3, FXYD7, BICDL3P, APAF1, EIF2B3, GGA1, GP1BA, ATP6V0A2, CFH, CALCOCO1, CKS1B, CMTR2, CDKN3, CEP97,
EIF4E, ABCB6, CKAP2, CCDC159, RPP38-DT, FCHO2, AUH, GNL3, DTNBP1, FAM76B, ACO2, ESCO2, C17orf75, H2AZ2, DPCD, CYP2R1, PSME3IP1, C1orf216, DSCR9, ARF4, CEP85L, ELOVL1, FHIP1B, EPX, SIRAL1,
GON4L, DLG1, CNDP2, CCDC18, GATD3, DNMT1, EIF3J, CNOT1, DICER1-AS1, ABCA15P, EIF3D, DEDD, DBF4, GJB3, EMC2, ERCC3, EWSR1, WDCP, GARNL3, DR1, GRM1, FBXO17, ACAT1, GPAT4, GEMIN8,
CFL2, AFF4, RIOX1, ACTR3C, CCDC183, ASXL2, GALC, CISD2, CREB3L1, GATAD2A, GSS, DHX40, ENTPD5, B4GALT1, AP4B1, ANKRA2, ADGRE5, HIF1A, ASF1A, ERP29, FAM199X, CD276, GPR183, FIP1L1, GYG1,
FUT8, YJU2, ARPIN, ARPC4, CSRNP2, DDX6, FCRLB, AP3M1, FBXO31, DNAL1, GNLY, CCDC47, DUSP2, CCDC120, RUSF1, GSTT1, CHCHD2, C9orf85, ERCC4, BAZ2B, ZFTA, DCDC2B, DOLK, ERO1B, UQCC6,
DAAM1, CEP57L1, CEP95, BAALC, EXOSC3, CDCA7, EIF5B, ANKRD40, CD247, DNAJC28, CCDC32, FAM91A1, CCDC15, GPR21, BRCA2, YWHAH-AS1, DHCR24, C3orf18, FLJ44511, CHEK2, AQP11, ATP5PF, BAG4, D2HGDH, GPR161,
FNBP1L, ATG9A, ASB6, CSTF2, GBE1, ART5, FLJ33534, COG2, CLCN7, ETV3, C8orf44-SGK3, ANKRD13B, DLD, EPCIP-AS1, TOGARAM2, GNG8, AMBP, ACVR1C, EPM2AIP1, DNAJB4, FTX, ATP6V0A1, DCTN5, CDC5L, GAL3ST4,
AKAP8L, BAX, ANXA4, CDKN2AIP, BCL9L, GINS4, ARL6IP1, ERCC5, DNAJB5, BBS1, BCAT1, PHAF1, GMPPB, ACTR3B, EIF5A, BSCL2, BRIP1, DMXL1, DHX9, DHX35, CKAP5, GNG10, DTWD2, CNOT7, ETS1,
ASAH2B, CD300LG, CHRNA10, HIGD2B, GSTCD, BCL6, CENPA, EEF1A1, CLN6, PSMA3-AS1, GSDMD, DUSP1, DOP1A, AQP3, ALMS1, C11orf68, CYB561D2, CCDC137, CFAP210, ARMC6, DCLRE1C, ESR2, CWC27, CDCA2, ADAM8,
GTF2H5, ARHGAP22, GPER1, C5orf24, BPTF, CMPK2, DYNC1I2, BLM, FXN, CRK, FZD4, ACAT2, DARS2, CCNK, VPS35L, CHMP4B, DPY19L4, C10orf88, FXYD3, CENPT, PEX39, HDDC2, CFAP263, ATL3, CLUH,
CAP1, AKAP8, ELF4, CANT1, DEGS1, DNAJC25, ERMN, CASP2, ANKHD1-EIF4EBP3, ATP5PB, ATP6V1E2, ACAD9, CSNK1G1, FTO, GFER, BIRC2, ABCE1, AMPD3, DDX23, CHD9, ALAS1, ALKBH1, BBS10, COLEC12, CLASP1,
DUSP10, ACOT8, ALG2, EDRF1, ANKRD27, EIF1AD, DOCK8, ERP44, FIS1, CNIH4, DAB1, FBXO6, HEXIM2, CACYBP, AMIGO3, CTDNEP1, ELMOD2, CD52, DNAAF3, HIBCH, GTPBP10, FDXACB1, ALG10, CFAP68, DCK,
GPR107, ARID5B, DDX50, CATSPER2P1, EMC8, GFM1, DOCK11, FBXO45, ABCD3, BLVRB, CALCOCO2, FBXO3, AP1S2, ANKRD9, DNAJC25-GNG10, FBXO34, DPP3, CCDC102A, CTSD, BTG3, CCDC66, HBQ1, ACIN1, GOLGA8B, CAMTA1,
ARPC5L, DHX8, ARHGAP4, FAU, COX5A, ANKRD49, CAGE1, DNAJC10, DLGAP5, BTNL9, C7orf25, CIDEA, CRACR2A, ATG13, PRXL2C, EFCAB14, DMBX1, GNG3, EIF1, FOSL1, CFAP141, DCUN1D5, DNASE1L1, DKFZP434J0226, FAM241A,
AAGAB, AGBL2, FAM222B, CETN4P, DIMT1, DCAF17, FAM216A, BRME1, ELOF1, DDX59, ADIPOR1, ACSS2, EVL, FBXO5, ARR3, HEATR6, DRG1, ARG2, GXYLT1, EIF3A, GPHN, ARF3, GCC1, CIRSR, TEKTIP1,
CTR9, COG4, EARS2, MCUB, FAM217B, ACTR1A, MIMS2, GCAT, FOXG1, ASH2L, ATF6, DVL2, EML4, FAM76A, BCL2L11, GSTA4, SGF29, CCNDBP1, EDEM1, COPS7B, EP400P1, ERGIC2, C1QL1, EEF1G, VCF1,
CA5B, ARL5B, ADNP, ATG10, FANCB, DIAPH1, GATC, CAPS, GOLGA5, CMIP, ALKBH5, FXYD5, CDKN2D, AGA, DCPS, ESD, CD55, ATOSA, FANCI, BCL11A, DTD2, ANAPC10, ALG14, CLSPN, EFCAB10,
AIMP2, MAPDA, APBA1, ELF1, DIS3L, BAZ1A, AK8, CPSF1, BICD1, ATP6V1E1, CHCT1, ATPSCKMT, ADPGK, DPY19L3, CDIN1, CAPRIN2, CLU, DKC1, CUL7, CSDE1, CLP1, COQ6, EEFSEC, ARID4B, DENND5A,
FNDC3B, BMPR1A, HYCC2, FAM13B, CDK19, ATF7IP2, DNAJA2, EPC1, CCDC83, DGUOK, ALKBH6, ATP7B, CCDC24, DHRS7, FAM162A, DUS3L, DCBLD1, CAMTA2, DCDC1, GRWD1, PAXX, DNAJC2, FASTKD5, CATSPERG, PABIR2,
BLVRA, CLK1, EHD4, ABCB10, ESPN, CLYBL, FLYWCH1, EIF3F, ELMOD3, EFNA3, SACK1E, CLTC, FNTB, HAAO, CHCHD7, ANP32E, ERH, CRIPT, DDX42, AMACR, DTX1, DNAAF2, AHSA2P, CDC42EP4, CEP70,
LTAP1, CCNC, C4orf46, DNAAF9, ELOVL5, C15orf40, C2CD5, ESYT1, DCLRE1A, C18ORF21, FLJ42351, FZD2, DHX57, ABAT, HDGFL3, ELP5, DNAJC3, ABHD13, C18orf54, FAM168A, DPAGT1, BBS5, CALB1, CPA4, HIF1A-AS2,
CEP43, AKAP6, DENND1B, ACBD6, ERLIN2, FLII, ABI1, CDC27, COPB1, APC, CELA2B, GTF3C6, HDHD5, EXOSC8, FJX1, COPS7A, FKBP14, BRD9, CNPY2, GCFC2, ATP2C1, CRYZ, CFAP276, C16orf46, ARL2-SNX15,
FADS6, ATP5IF1, CLPX, CLCN2, HBZ, TMEM266, GNPDA1, EPM2A, BSG, BORA, FANCF, PUDP, DCAKD, ADAMTSL4, ATP6V1F, HECTD2, ATL2, DLEU7, EYA3, DUSP21, AKAIN1, ABTB1, FBXO11, CPSF7, EFCAB7,
EIF2AK4, AHSA1, ARFRP1, FLJ21408, CHD2, CENPH, APEH, TIMCC, CDHR1, C9orf153, GEMIN5, EOLA2, CLIC2, H3P6, FBXL5, CENPS-CORT, AP2B1, DCTPP1, EPHB4, ALDOA, C1QBP, FBXO9, DIP2B, ABHD17B, KYAT3,
GNG5, DPP8, B3GNT5, DGKH, TOGARAM1, BLCAP, ACY1, ANXA2R, GTPBP4, GINS3, ADPRHL1, CBX5, CCL19, CLTA, GPS2, BZW1, CELF6, C2orf42, GSTO2, RIMOC1, C19orf47, ALKBH4, ACTR2, ERCC6L2, G3BP2,
ADK, AKAP9, EIF4G2, FTSJ3, HECTD4, ANAPC13, TLCD3B, CHP1, CETN3, ADSS1, C1orf116, COQ3, AP2A1, HCAR1, GOLGA2, DNTTIP2, EEF1D, EIF2S3, GCLM, ERN1, CRLF3, FBXL15, FRYL, GHRL, AMZ2,
GLS, ARL14EP, ADAMTS6, ARPC4-TTLL3, HGSNAT, GRHPR, GTF3C5, FOXP3, CLDN23, BLOC1S5, GRIN2D, ANKS3, BLOC1S2, ENKUR, DPP9, MACIR, F2RL3, DEPDC7, CRYZL1, FAM47E, ATXN2, BZW2, C14orf119, CLIC4, HADHB,
ATAD2, DNAJA1, BRF2, CHI3L1, COMTD1, FAM43A, GPATCH3, HCFC1, FNTA, DDX39A, FNBP4, DGAT1, COQ8A, ATP6V0CP3, BLZF1, FBXW8, ARL2BP, CUL4A, DPH6, GRHL1, AGK, FBF1, BNIP1, DCAF10, FMC1,
BRK1, ENDOV, GABPB1-IT1, ECD, ETNK1, BRAF, GADD45B, FBXL3, ASB7, ENSA, GSK3A, GPX6, EFCAB11, GPR146, PPP3CA-DT, CTDSPL2, CTPS2, CENPL, CIC, HBBP1, ATP6V1A, ANAPC7, DTL, ASB16, HARS1,
COL6A4P1, GNRH2, DGKE, DCAF8, EML3, CAD, CCAR1, AASDHPPT, CXXC1, DENR, DNA2, CCDC7, CROCCP2, BIVM, FOXJ3, BCAS2, DIAPH3, CDC37, CAPNS1, DENND1A, CDR2L, ARMC7, FOXM1, COPS5, ELOVL6,
DMAC2L, AHI1, ARSA, SLC71A1, GTF2A2, LINC02878, CCDC142, FOXE3, TSLIG3C, FUCA2, FBXO33, CPA5, C2orf15, FOXO3, ATP6V0E1, HBP1, CCDC77, C7orf33, ACSM3, AREL1, CIAO1, FAHD1, CELSR3, ATXN7L3B, GGPS1,
CECR3, CXCL2, COG5, EPHB2, BACH1, CHD1L, BCS1L, ARHGAP1, EEPD1, CBFA2T2, ESPL1, CIZ1, CDK5RAP3, EFHB, FLJ37035, ELAVL3, FNIP1, UTP25, ESAM, CYB5R3, ASMTL-AS1, FAM161B, C1D, ARL3, FAM114A2,
CCR1, CABIN1, GOLM2, CD59, CIB1, CKLF, C15orf61, DNAH3, CCNL2, CHD3, GLG1, DNAJB12, ADAM17, CCM2, DIO3OS, FKBP3, CEBPZ, QTMAN, ZBED11, GPN3, HERC4, DESI1, CYB5D1, CTU2, DYNLRB1,
G6PC3, PJVK, CTDP1, GPATCH11, CALM2, GAL, DAP3, ERCC1, CCPG1, BTBD1, APLP2, COG7, HEATR5A, C12orf57, APOO, EIF4B, CTNNAL1, AIDA, CC2D1B, HGC6.3, BCL2L1, FANCL, QNG1, BAGE5, ARL5A,
HIGD1A, CCNG2, ACYP1, CLHC1, CEP63, FZD5, ADRA1A, DCLRE1B, DOCK7, DEPDC1, CCT3, MTRES1, HARBI1, EIF2AK3, ENOX2, ATRAID, ARHGAP12, ADTRP, CCDC127, CYP46A1, ATP8B3, HARS2, CNOT8, CHRM1, CC2D1A,
GTF2B, CTSC, GOLGA3, COX4I1, ALG8, CYB5R1, BORCS6, HIBADH, TIMM29, ACTR6, BDP1, ANGPTL8, ASAH1, ETFB, ATP5PD, CHORDC1, FNDC3A, BMP2K, ATP5F1B, CSPG5, DAB2, ADAM10, G2E3, COG3, GON7,
CLEC11A, EIF2A, B4GALT5, COPS2, ECHDC1, C2CD3, EZH2, ABHD16B, DHRS11, ACTL6A, TMEM267, FGFBP3, GCH1, BABAM2, EEIG1, GCG, ACADM, EMD, ANKRD10, DUSP12, FRZB, CBR4, HDLBP, EPHB6, CPD,
ACADSB, AARS2, CHTOP, EXOC2, CACTIN, CASP6, DCAF5, ELP6, F11R, ARPC1A, C10orf71, CCNA2, FTH1, C2orf68, BRI3BP, HECW1, DERL1, CD3D, EEA1, EIF4EBP1, GTF2I, HABP4, BAP1, GMCL1, FSCN1,
FBXL12, DYNLT1, DNAJC8, GMPR2, BID, AP1G1, ANXA7, CDC14A, FEM1C, GMFB, CUL5, DUS2, CRYAB, GABPB2, EXO1, FAM133B, GPN2, CRNDE, ACAD11, GPR148, DDRGK1, FBXL17, FANCM, EPHX2, CAPN7,
HFE, DLAT, CREB1, DMAP1, ASNS, EPRS1, RTL8A, CDC7, DNAJC24, CDC123, CSNK2A2, ANKLE1, C5orf34, ARHGDIA, CBR3, GDI2, ELP3, ARL2, HEXD, FLVCR1, ENTPD3-AS1, AUP1, GIN1, ABHD8, GFM2,
ASAP2, CAT, EIF3E, GZMM, C1R, CENPO, LRRC8C-DT, CMTR1, CEP170, ACRV1, CBX4, GTF2H1, AGPAT5, CMBL, ASCC1, B3GAT3, ARL8A, DSE, EEF1B2, CLCC1, CEP76, CDK12, DHRS7B, GSE1, DEF6,
MYG1, ADAT2, CHEK1, EIF4ENIF1, AP5S1, EXO5, BEND6, EGLN3, DNAJC9-AS1, COPB2, ARID1A, GRIK1-AS1, APLF, CCKBR, ANO6, FIGNL1, FUBP1, DDX5, CFAP410, DYNC1LI2, CPNE1, CRYM, ATG4C, COA6, CCDC163,
GLRX2, HCG18, EXOC4, CUL2, CDC16, BUD31, CTCF, DARS1, CCNB1, C19orf44, ETV1, CSE1L, CYCS, FGGY, GUCD1, CLASP2, CLTB, CCDC82, HCFC2, CEP83, MINDY1, AARS1, ATXN7L2, ATP5MC2, ERCC8,
CHRNA5, GBA1, CNPY4, COCH, SPMIP6, HES1, EIF3B, CAB39, DNAJC27-AS1, ABO, EBAG9, FER, CYP20A1, BPIFB2, ASPN, AHCTF1, FANK1, BICRA, TOP6BL, ARMC2, GAB3, CLN8, COG8, AP3M2, DCTN2,
MIA2, GET4, EDEM2, APBB3, DEPDC4, DNAJB2, DDX21, FRG1, FAM167B, DNAJC16, ANPEP, CLDND2, CEP350, ENTPD3, ATP6V1D, BEST2, GNPNAT1, GEMIN6, CEP85, CORO2A, DLX1, ELL, BAK1, ILRUN, CRADD,
ATP6V1C1, ARSK, CD2AP, COA1, DDX25, GTF2A1, FBLN2, DUT, AGO3, DENND5B, ATG2B, GMPS, COMMD5, GK, DDI2, CSPP1, C3orf38, FBXO28, CHST12, CENPQ, CA7, RNF32-DT, DIXDC1, ATR, GSK3B,
CFAP97, ERAP1, CCDC85B, GAPDH, FECH, ASXL1, ATXN7L1, ACOT7, CCT8L2, FAM135A, ASAP1-IT1, EREG, ATM, GULP1, DAPK2, HAMP, CHMP3, HINFP, DDX28, CMTM6, EED, FEM1B, DYNC1H1, CHD4, HEXA-AS1,
PABIR1, EXD3, API5, GNAL, ATG7, DNAJC11, CNOT2, DGKZ, ABHD5, CASP9, COIL, CUL1, DCAF4, ANXA6, ANKHD1, BRMS1L, FOXN2, ANXA11, H2AX, ANAPC1, CPEB3, FADS1, DRAP1, HERPUD2, CDK8,
BSN-DT, CDC73, EIF3K, BACC1, UTP4, ATP6V1G1, C11orf91, ARID3B, FMOD, EEIG2, DDX41, COX6A1, GANC, DPM2, DCPH1, ALKBH8, FOXH1, ERI2, FASTKD1, GSAP, ATG12, CHMP4A, C19orf48P, CDCA5, GUF1,
EIF2AK1, ANKRD31, HES3, ATG4D, ADGRB2, CCDC59, HPF1, HAUS4, CHCHD3, COA7, HELLS, ESF1, FRRS1, ARRDC2, NAXE, CEP295, CREBBP, ADORA1, DIPK1B, CDC20B, AFG3L2, HHEX, EXOC7, CDKN2C, DOHH,
DGKG, DCTN4, AK3, CCNT1, DNMT3B, BRICD5, CREBL2, GTF3C2, FAXDC2, HBA1, CDK9, SLF2, FLOT2, CDKL4, ADAT1, SLX9, FAM131A, GLB1, GEN1, EPHX1, ACTR3, NOCT, GSPT1, DALRD3, FEN1,
ASPRV1, ANKRD26, CFAP299, FCHSD2, FGD3, ACAD10, ACCS, CYP4V2, CDKAL1, DNAI1, FAM149B1, ANKS1A, BIRC6, CCDC8, CA5BP1, C5orf22, FKBP5, ARRDC3, ERGIC3, EID1, ARMC12, CASP8AP2, EPHA1, HECTD3, ENDOG,
DPH5, BMS1, ERICH6, FBXO48, GLTP, DHH, GDPD3, ARHGEF40, B4GALT4, ASCC3, ABL2, ARL6IP4, HES6, ATRX, GDE1, EIF4A1, B3GNT8, DLX2, HAUS3, ARFGAP2, CCDC69, EXOSC1, GPR108, FYTTD1, B3GALT1,
ERI3, NKAPD1, FGFR1OP2, CBLL1, ANKRD13C-DT, ANKMY2, CDC42, BNIP2, DOCK8-AS1, AAMDC, C5AR2, ANAPC5, DCTD, ALDH16A1, GUSBP5, RMC1, ANKIB1, ATP5MC3, CD79B, ANKRD18DP, DMTF1, HCRT, AQR, REX1BD, DYNC1LI1,
ADI1, CACNA2D4, DIPK2A, CCRL2, CDK1, GOLPH3L, DSTYK, ABCC4, ASB8, FLJ36000, C1GALT1, GLO1, MIR1915HG, FAM24B, CDK4, GNB2, CRLS1, GOLGA4, AKR1B10, ALKBH2, DECR2, CLCN3, EI24, APTX, DHX30,
FOS, BCL3, EIF2S1, EMC7, CBFB, CENPU, FAM24B-CUZD1, ERBIN, ATP5MF-PTCD1, BTN3A1, ATP1B3, BRCA1, GEMIN7, FBXO27, CDK7, CD47, GPD2, HAUS6, DNAJC9, CCDC138, AKIRIN1, GTSF1, CCNI, FRG1BP, ATF7,
CGGBP1, CNTNAP2, FCGR2A, GALNT4, H1-10, EMC1, DPY30, CCAR2, CKLF-CMTM1, GTF3C4, CTNNB1, ASPDH, TMEM273, FTL, RETREG2, CPNE2, CWC25, CCDC87, DDX3X, GINM1, BBIP1, ATP5MJ, HECTD1, GATAD1, GMEB1,
CHSY1, DNMT3A, CCT5, BTG2, CEP57, BATF2, ACP2, G3BP1, BRWD1-AS1, SPACA9, FBLIM1, GPR25, CTNNBL1, ELK1, DDHD2, EHMT1, ARPC3, GNRHR2, GRSF1, CYP2E1, GLCCI1, LINC02716, BOD1L1, CANX, CD68,
ATP7A, INTS13, FOSB, CYFIP1, GTF3C3, CPAP, FSIP2, ACP1, FBXL19-AS1, CSRNP1, DNAJC14, AIG1, EFCAB13, GTPBP3, ALDH5A1, FRA10AC1, GTF2F2, ANXA5, ARIH1, CHGB, AVL9, CNEP1R1, CHD6, CXorf38, CUTC,
ATG101, ATP5PO, DPH7, EDEM3, AKAP5, GABRE, EIF4G3, ANAPC16, EIF4A2, DROSHA, HEATR3, EXOSC6, ATP5MC1, FBXW10B, FAF1, CASK, SPACDR, APPBP2, GABPA, CHTF8, ATN1, EMC3, FKBP2, C9orf40, WASHC2C,
SLEAR, CCDC86, H1-10-AS1, CDC26, BTD, GABPB1, DFFA, EXD1, HAUS8, GPRC5C, ATAD2B, GMNN, FLYWCH2, CMC2, ECE2, ADH5, CYP51A1, CIPC, FH, CEP192, FBXL13, FGF11, ATP2B4, HDIP1, DCTN6,
FAM161A, FBXO46, FAM229B, CHMP1B, EIF2S2, ACSF2, BANF1, GATA1, ACSL6, TSLIG3A, C5orf15, CRY1, TERB1, ADAMTS14, DLEU2, CCDC107, C2orf69, ARGLU1, DCAF11, EPB41L4A-AS1, AGAP7P, CR1L, TASOR, H3-3A, GPSM2,
CCDC124, DDIT4, STMP1, GPR17, HACL1, FAM220A, GSTP1, CCDC85C, RBIS, ATP5MF, FLVCR1-DT, EFHC2, CDK5R1, ELMO3, DOK4, FBXO4, DORIP1, DMXL2, C15orf32, DNAH8, FOXK2, GLP1R, DDAH1, DYRK1A, DDX17,
EIF4A3, HEATR5B, CLINT1, C1GALT1C1, CAMSAP2, DRG2, FGF8, ACBD3, ARL4A, FNBP1, BLOC1S5-TXNDC5, CITED2, GLYR1, CTH, ALDH9A1, DNAH14, ANLN, ALOX12, DUSP13B, ANKRD11, FOXL2NB, HADHA, CAND1, HAGH, GARS1,
COX18, ARMH1, CDK17, C11ORF48, CA13, DSC2, ARL15, DDX18, CLPB, ETS2, ADAMTS7, GRAMD1A, BTBD17, BTF3L4, COX7C, ABCC5, MIMS1, C2CD4C, DDIAS, FABP5P3, ANXA2, ADRB3, CREG1, CETN2, CREBRF,
CDH13, EAF1, DNAJB6, CSTF3, CTNND1, GORASP2, CERT1, MCRIP2, RLIG1, CFAP69, ARID4A, COPG1, CDK6, EIF3G, RACK1, FGR, GCSH, CPEB1, DDX19A, DPH3, CIAO2A, ALG3, COMMD2, GSR, CCDC6,
CCS, CMAS, SLF1, CFAP184, APOM, ACVR1B, DCAF13, ANKRD50, FGD6, INSYN1, BLOC1S3, EIF3M, AMD1, C10orf55, EIF1B, CHAC2, DICER1, MINDY3, CEP19, AP4E1, SPEN-AS1, FBXO8, FRS3, CENPN, C8orf44,
ABHD18, ARMC5, DDX51, CEP162, APOBEC2, CRKL, FLJ45513, DNAAF5, MRM2, DHRS12, ARPIN-AP3S2, GCNA, GRK4, CXorf58, CRCP, DNAJB14, ATRN, DTYMK, CNOT10, HYCC1, CAMKMT, COX6C, CPQ, BATF3, ADCK2,
CFDP1, DDA1, DAZAP2, FUS, CRYBG2, EPHA10, ACOX1, GIPR, DKKL1, FBRS, C6orf120, FOXA3, HELZ, FAM219A, FSTL3, ALG5, BCRP2, AP3D1, CAMLG, CLPTM1, DNAJC1, AKTIP, MINDY4, MISO1, ERLIN1,
CFAP418, AKR1D1, CCNE1, POLR1G, GALT, POFUT3, ELL3, CARNMT1, DENND2A, TMEM250, C18orf32, BFAR, EID2, BMPR2, ANKRD30BL, COMMD7, H2AZ1, ACAP2, GPRIN2, GPATCH2L, COPS4, DOCK4, EIF3I, FAM110A, C22orf15,
CLIP1, GART, FERMT3, CELF1, AZIN1, BCL2L13, ARHGAP21, APBA3, ESCO1, FBXO42, CENPK, ACO1, EIF4E2, ACYP2, ENC1, CTNNBIP1, CSTPP1, EP300, CDC6, DCUN1D2, GALNT6, APH1B, DLEU1, HECA, CALR3,
EMC4, EFCAB12, EMSY, GAPVD1, EXOC8, EFHC1, SACK1D, CENATAC, CDC37L1, CMTM7, IL40, FAM227B, C5orf63, CTBS, INAVA, FAM117A, AMHR2, C1orf220, ACBD5, GPR155, CEPT1, EAPP, ATP6V1G2, BAGE, ARFGEF2,
EIF4EBP3, ALG1, ARL1, HAUS2, BBS4, AP1M1, BRAP, GPATCH8, GAK, EDC4, ARHGEF12, GFPT1, CXXC1P1, GALNT11, APEX1, HACD3, CMC1, CHERP, CCT4, CCDC88C, CYP26A1, ARID1B, ABT1, CTU1, DHX34,
CBX1, CS, CILP, CISD1, EPAS1, AP3S1, GALK2, CCNJ, ERI1, GNPTAB, CCN1, CTF1, ARFIP1, SPRING1, DNMBP, AFTPH, ERRFI1, AHCY, CBY3, GDPGP1, ANKRD28, ATOX1, CIDEC, AP3B1, ETFDH,
CDC40, HEXA, ANKRD46, CENPF, COX15, CDNF, DNAH6, NOP53, AZI2, AMZ2P1, CD58, FXYD6-FXYD2, CHPT1, ATP11A, CAPRIN1, ERBB3, DNAJC7, GBA1LP, CNBP, FANCG, ANO8, ANKRD37, GNPDA2, AKR1A1, EID2B,
CDK5RAP1, FAM3C, ENOSF1, CASP8, GTPBP1, ATG16L1, ALDH2, DNAJC27, BBS2, ADAM1A, DRAM2, CCNG1, DBNL
